Organism: Homo sapiens
Source: DGIdb

Targets (6):
- AURKB (aurora kinase B): inhibitor; GuideToPharmacology
- AURKA (aurora kinase A): inhibitor; GuideToPharmacology
- PTEN (phosphatase and tensin homolog): JAX-CKB
- BRAF (B-Raf proto-oncogene, serine/threonine kinase): JAX-CKB
- PIK3CA (phosphatidylinositol-4,5-bisphosphate 3-kinase catalytic subunit alpha): JAX-CKB
- PDPK1 (3-phosphoinositide dependent protein kinase 1): inhibitor; GuideToPharmacology

Compound: GSK2334470
